Organism: Homo sapiens
Source: miEAA, miRTarBase mature

microRNAs (2):
hsa-miR-26b-5p hsa-miR-23a-3p

microRNA set: GRTP1
